septum digestion after cytokinesis
Escherichia coli K-12, Gene Ontology annotations

The process of physically separating the septal cell wall material by enzymatic digestion, that occurs after daughter cells are separated by cytokinesis.

Identifier: GO:0000920
Synonyms: cell separation following cytokinesis
Parent terms: is a cellular process; part of cell division
Aspect: biological process
Evidence codes: IBA biological aspect of ancestor; IGI genetic interaction; IMP mutant phenotype

Genes annotated directly (2):
- envC (murein hydrolase activator EnvC): acts upstream of or within, IGI with nlpD PMID:19525345; IGI with nlpD, mepM, actS PMID:19525345; IMP PMID:19525345 | involved in, IBA
- ftsK (cell division DNA translocase FtsK): acts upstream of or within, IMP PMID:9294448
